carnosine N-methyltransferase activity
Homo sapiens, Gene Ontology annotations

Catalysis of the reaction: S-adenosyl-L-methionine + carnosine = S-adenosyl-L-homocysteine + anserine + H+.

Identifier: GO:0030735
Parent terms: is a S-adenosylmethionine-dependent methyltransferase activity
Aspect: molecular function
Evidence codes: IBA biological aspect of ancestor; IDA direct assay; IEA electronic annotation; TAS traceable author statement

Genes annotated directly (1):
- CARNMT1 (carnosine N-methyltransferase 1): enables, IDA PMID:26001783; IDA PMID:29463897; TAS; IEA; 1 more
